microRNA set: alkaline phosphatase activity (GO:0004035)
Species: Mus musculus
Database: miEAA, GO Annotations indirect mature

microRNAs (1):
- mmu-miR-122-5p
